Disease: osteogenesis imperfecta type 17
Species: Caenorhabditis elegans
Database: Alliance of Genome Resources disease annotations
Description: An osteogenesis imperfecta that has material basis in mutation in the SPARC gene on chromosome 5q33.
Identifier: DOID:0110338
Synonyms: OI17; osteogenesis imperfecta type XVII; SPARC-related condition
Parent terms: is a autosomal recessive disease; is a osteogenesis imperfecta
Evidence codes: IEA electronic annotation

Associated genes (1):
- ost-1 (Kazal-like domain-containing protein;SPARC): implicated via orthology, IEA based on SPARC (Hsa)
